Organism: Homo sapiens
Source: HGNC gene groups

Members (1):
- HUNK (hormonally up-regulated Neu-associated kinase)

Gene group: HUNK family kinases (HUNK)
References: PMID:40441033.
Identifier: HGNC group 3544
Parent terms: subgroup of CAMK-like family
